GO term: endothelin A receptor binding
Species: Rattus norvegicus
Database: Gene Ontology annotations
Description: Binding to an endothelin A receptor.
Identifier: GO:0031707
Synonyms: endothelin-1 receptor binding
Parent terms: is a bombesin receptor binding
Aspect: molecular function
Evidence codes: IBA biological aspect of ancestor; IEA electronic annotation; IMP mutant phenotype; ISO sequence orthology

Genes annotated directly (1):
- Edn1 (endothelin 1): enables, IMP PMID:15655307; IBA; IEA; ISO
